# Human papillomavirus 111 E6 protein (gene: E6)

Organism: Homo sapiens
Source: Enrichr library Virus-Host PPI P-HIPSTer 2020
Set type: human proteins that interact, or are predicted to interact, with a virus or viral protein
Resource: http://phipster.org/

Genes (13):
- BAG3 (BAG cochaperone 3)
- BRCA1 (BRCA1 DNA repair associated)
- GRB2 (growth factor receptor bound protein 2)
- SFN (stratifin)
- SRC (SRC proto-oncogene, non-receptor tyrosine kinase)
- STAT1 (signal transducer and activator of transcription 1)
- STAT3 (signal transducer and activator of transcription 3)
- YWHAB (tyrosine 3-monooxygenase/tryptophan 5-monooxygenase activation protein beta)
- YWHAE (tyrosine 3-monooxygenase/tryptophan 5-monooxygenase activation protein epsilon)
- YWHAG (tyrosine 3-monooxygenase/tryptophan 5-monooxygenase activation protein gamma)
- YWHAH (tyrosine 3-monooxygenase/tryptophan 5-monooxygenase activation protein eta)
- YWHAQ (tyrosine 3-monooxygenase/tryptophan 5-monooxygenase activation protein theta)
- YWHAZ (tyrosine 3-monooxygenase/tryptophan 5-monooxygenase activation protein zeta)
